Organism: Sus scrofa
Source: Gene Ontology annotations
Aspect: molecular function
Evidence codes: IEA electronic annotation

Genes annotated directly (2):
- FAR1: enables, IEA
- FAR2: enables, IEA

GO term: alcohol-forming long-chain fatty acyl-CoA reductase (NADP+) activity
Catalysis of the reaction: a long-chain fatty acyl-CoA + 2 H+ + 2 NADPH = a long-chain primary fatty alcohol + CoA + 2 NADP+. A long-chain fatty acid has an aliphatic tail containing 13 to 22 carbons.
Identifier: GO:0102965
Parent terms: is a oxidoreductase activity, acting on the aldehyde or oxo group of donors, NAD or NADP as acceptor
